# FOXJ1 (forkhead box J1)

Organism: Homo sapiens
Source: ChEA3 tissue library, liver
Content: genes co-expressed with the factor in samples of this tissue

Co-expressed genes (300):
OR12D1 PADI3 OR12D2 CFAP126 EPHA7 PMEPA1 PLEKHH2 SLC3A1 FGD6 OR10H1 OR2H1 OR5V1 ODAD1 NHSL3 DMBX1 BCL9L OR2H5P NTRK2 TCF3 RP11-1223D19.5 DCDC2 ITIH5 NECTIN1 CHST3 BCL2L1
CCDC54 HAS3 ANXA11 AGRN IL2RA WNT10A KLK5 LRRC61 S100A2 JAG2 CAPN1 ZBED10P CTD-2105E13.6 ZSWIM4 LARGE2 MACC1 ITPR3 ADAM11 LRRIQ1 TSPAN14 AJAP1 MAPK13 DDR1 PLAU HIP1R
MUC20 REPIN1 SECTM1 ANKRD65 NEK11 ST14 AC069513.1 SPNS2 PRSS22 EPHX3 WNK2 DAB2IP LFNG BICC1 CRCT1 SAPCD2 LTB SPP1 PLXNA1 UBE2H RAB19 LLGL2 WWC1 BARX2 HIRAP1
TMEM183AP1 SCN5A EVPL DMPK B3GNT3 ZPLD1 LRRN1 TGFA EEIG1 VGLL1 VEZT TNNT2 CYSRT1 ZBBX SLC28A3 ATP2C2 MGAT5 SLC34A2 ITGA6 CCDC40 LAMB3 JUP PADI1 SFN DUSP4
RPTN SFTPA2 RHPN1 IGFL1 RASAL1 TMPRSS13 MUCL3 SPEF1 TPPP3 MARK2 NRARP MT4 SOX2 KLK14 CELA3A CEP170B CIMIP1 ESYT3 KLK12 WFS1 SLC12A7 C6orf15 SCGB1D1 LRRC15 SPRR1A
NGB NUAK2 TPRN GRIN1 MELTF TTC29 ZP3 MUC20P1 PADI6 WNT7B CABP7 KRTAP4-3 MUC4 C7orf57 ADAP1 KRTAP9-8 SLC60A1 GRB7 RP11-1223D19.6 WNT9A KRTAP9-3 PGLYRP3 PLEKHA7 DRC1 SPRR4
MICALL2 RNF225 HDAC7 CTC-518B2.8 LRIG3 CDC42BPG PAX7 AC112229.1 KCNH3 NCEH1 USP54 KIF1A RP11-465B22.3 QSOX1 SPTSSB BMP8B CTNND1 OR14J1 BCL7A SIM2 PRSS29P PTHLH SLC45A4 FGFBP1 PHLDB1
PTPN20CP ADGRG1 HES5 GPRC5B CD2AP KLK9 CCDC74B CSF1 RNF39 ITGA3 ITGB8 CRHR1 B4GALNT4 PIP4K2C ATP1A1 GPRIN2 TMC6 KLC2 INF2 ARHGEF4 MROH6 GULP1 C6orf141 CFAP46 TBC1D3P1
DEFB103A LIMK1 PWWP2B CLSTN1 GPR87 SLURP1 MED25 DRC10 PLEKHG3 TRAV18 PCDHGB1 TFAMP1 TMPRSS11E DOK7 MAPK15 SOX4 ADAM8 HLA-A RERG TNFRSF21 PPP2R3A GPRC5A UPF1 AC013268.3 TMEM51
ANO9 PCDHB14 KRTAP9-9 ADAM21P1 SEL1L3 TTLL4 FTH1 DEFB103B SEC24C ARB2BP ACTN4 IQCE FAM89B PSORS1C1 CCND1 GLIS2 ATP13A2 TSPAN15 OR2H2 RPS6KA4 CACNG6 RP11-757F18.3 GRM5 LAD1 DUSP7
TGFBRAP1 HNRNPUL1 ANKRD2 LRWD1 EXOC7 FSTL3 SLC35F2 RPL28 EHF NCDN GPR39 INAVA ZP1 DSCAML1 PPP1R37 RAB11FIP1 BICDL2 OR12D3 ADCK2 SPRR2A RNF44 RHBDF2 PRSS41 TOR4A RP11-726G23.11
UNC13D HLA-B GALNT3 TTLL10 ZNF114 RAB11FIP4 RHBDF1 BAIAP2L1 ISYNA1 PAK6 IFNL2 WDR38 TUNAR EEF1G CLIP4 ATP11A CFAP95 APP TEKT2 PRKD2 LHFPL7 KRTAP9-4 RP5-1187M17.10 KRT18 PLEKHM1
